Gene set: establishment of protein localization to vacuole (GO:0072666)
Species: Drosophila melanogaster
Database: FlyEnrichr library GO Biological Process 2018
Set type: genes annotated to a Gene Ontology biological process

Genes (13):
Vti1b Membrin Vti1a Vps13 Vps36 Vps15 g Vps25 lsn lt Vps13B Vps28 stg1
